# STAT1 (signal transducer and activator of transcription 1)

Organism: Homo sapiens
Source: ChEA3, GTEx co-expression library
Content: the 300 genes whose expression follows the factor's most closely across GTEx samples

Co-expressed genes (299):
OAS2, EIF2AK2, ITGA4, IFIH1, BRCA2, OAS3, IFI44L, ZNF724, FANCB, TLR7, SLX4IP, IRF4, MIR155HG, SLAMF1, CD70, RUMY2, RUMY4, BORA, SLAMF7, CD80, ANKRD33B, ALG10, FAM111B, CLEC17A, PAX5,
CLECL1, PIF1, E2F7, MCM2, PGBD4, RAD54B, TNFRSF13B, MCOLN2, ESCO2, TYMS, ALG10B, LY75, CHEK1, P2RY10, BTLA, IL21R, WDHD1, LPXN, USP18, PIK3CD-AS2, MX1, EBI3, EPSTI1, CD226, NEK6,
XRCC2, GINS4, LTA, POP1, TMSB4X, MIR3142HG, IKZF3, LINC01694, MGAT2, FBXO5, POU2AF1, SGO1, RAD51AP1, XXYLT1-AS2, ATAD5, MKI67, CD40, BFSP2, PAICS, SPN, TNF, IL23R, ZCCHC7, EXO1, TTF2,
CSTF3-DT, PCNA, GPR15, PLEKHG7, FCER2, RUMY1, AHRR, PPAT, CENPK, RFC3, CD48, TNFSF9, TNFRSF8, MND1, LINC00158, NUSAP1, CENPM, STAP1, ZNF695, POLQ, ZNF878, C4orf46, RRM2, IGF2BP3, GLYATL1B,
PURPL, POLH, MTFR2, LINC00996, APOBEC3C, EML2-AS1, NCAPD2, MAD2L1, HLA-DQA1, SLC16A1-AS1, TNFRSF17, NEIL3, NIPA2, IFNA2, EED, LINC01307, LINC01732, WDFY4, ZFP69B, HELLS, PCLAF, KIF14, LINC01572, CENPA, LGALS14,
PRR11, SMC2, PMAIP1, NFKBIE, WDFY1, HESX1, CCR8, EDEM1, STIL, SLC9A7, EME1, NRAS, ANAPC1, DEPDC1B, CENPI, ACTR2, WDR76, POMK, C5orf34, TCL1A, MASTL, APOBEC3F, ENO1, PI4K2B, PNOC,
MTDH, ERCC6L, NCAPG, DTL, AICDA, LINC02539, BAX, SKA1, SPC25, MOB1A, RAN, ZNF215, BCAS4, SAMD9L, TNFSF11, ZMAT3, HMSD, LINC01684, RAB3GAP2, ASCC3, TMPO, AURKB, TRIM22, CCR7, SCARNA9,
ZNF625, MIR5195, CLEC2D, POLE2, IFI44, CIP2A, NUP37, TRAF1, SEMA7A, FCRLA, TLR10, HMHB1, TUBB, RPL22L1, IRF5, CENPE, SNHG3, ORC6, KIFC1, PGK1, CDK1, MYBL2, FEN1, STX18-AS1, CCT8,
ZNF26, ORC1, UBL7-DT, HMMR, CBX3, CHAMP1, LACTB2-AS1, LINC01056, NDC80, MCM10, MCM6, APOBEC3G, ADAR, CLNK, GSDME, SET, BRIP1, TIPIN, MIR34AHG, KIF11, SH3KBP1, NCAPG2, OAS1, TEX9, BOLA2,
UBE2L6, IL4I1, DSCC1, CENPH, IKZF2, RPA3, ASPM, MIR3681HG, SNRPE, MIS18BP1, ZNF813, CCNA2, TAP1, CDT1, PSMB9, DLGAP5, FAS, RNGTT, NFKB1, GINS2, DARS2, GPR55, TMEM277P, RUFY4, PGAM1,
CENPL, APELA, MCM3, ARHGAP11A, KIF20B, FDXACB1, NEUROG2, PRIM1, SNRPD1, APOBEC3H, HASPIN, VRK2, HJURP, EAF2, PLCG2, TAF1A, TOPBP1, TPI1P2, LINC00449, LINC01215, TMX1, BUB1, BUB3, PRKDC, MED1,
SPIB, MELK, LNCTAM34A, LMNB1, FAAP24, NIN, ATIC, GAPDH, LINC00471, NOC3L, CLSPN, MCM5, WNT10A, TRIM61, TIFA, ACTR3, NCOA3, NUP205, OR2G6, BLNK, ZWINT, UBR5, NDC1, RECQL
